Superior vena cava syndrome
Homo sapiens, Enrichr library Rare Diseases GeneRIF Gene Lists

Set type: genes associated with a disease
Resource: https://www.ncbi.nlm.nih.gov/gene/about-generif

Genes (9):
AGER, EVC2, HMGB1, RBM10, S100A12, SLC29A3, TBX3, TBX5, TP63
